Compound: TYRPHOSTIN AG 879
Species: Homo sapiens
Database: DGIdb

Targets (18):
- ALDH1A1 (aldehyde dehydrogenase 1 family member A1): DTC
- ALOX15B (arachidonate 15-lipoxygenase type B): DTC
- CBX1 (chromobox 1): DTC
- CYP1A2 (cytochrome P450 family 1 subfamily A member 2): DTC
- CYP2C19 (cytochrome P450 family 2 subfamily C member 19): DTC
- CYP2C9 (cytochrome P450 family 2 subfamily C member 9): DTC
- CYP3A4 (cytochrome P450 family 3 subfamily A member 4): DTC
- EHMT2 (euchromatic histone lysine methyltransferase 2): DTC
- ERBB2 (erb-b2 receptor tyrosine kinase 2): NCI
- GMNN (geminin DNA replication inhibitor): DTC
- HIF1A (hypoxia inducible factor 1 subunit alpha): DTC
- HSD17B10 (hydroxysteroid 17-beta dehydrogenase 10): DTC
- KCNH2 (potassium voltage-gated channel subfamily H member 2): DTC
- MPHOSPH8 (M-phase phosphoprotein 8): DTC
- RGS4 (regulator of G protein signaling 4): DTC
- THPO (thrombopoietin): DTC
- TSHR (thyroid stimulating hormone receptor): DTC
- VDR (vitamin D receptor): DTC
